Organism: Homo sapiens
Source: miEAA, GO Annotations indirect mature

microRNAs (116):
- hsa-miR-6512-3p
- hsa-miR-664b-3p
- hsa-miR-6860
- hsa-miR-5003-5p
- hsa-miR-3189-3p
- hsa-miR-4764-3p
- hsa-miR-4445-5p
- hsa-miR-486-5p
- hsa-miR-302d-5p
- hsa-miR-500b-3p
- hsa-miR-193b-3p
- hsa-miR-7160-5p
- hsa-miR-21-5p
- hsa-miR-3150b-3p
- hsa-miR-494-3p
- hsa-miR-4712-3p
- hsa-miR-181a-2-3p
- hsa-miR-939-3p
- hsa-miR-1292-3p
- hsa-miR-4445-3p
- hsa-miR-4306
- hsa-miR-7159-3p
- hsa-miR-5189-5p
- hsa-miR-371a-5p
- hsa-miR-215-5p
- hsa-miR-192-5p
- hsa-miR-532-3p
- hsa-miR-335-3p
- hsa-miR-302b-5p
- hsa-miR-562
- hsa-miR-4301
- hsa-miR-3692-3p
- hsa-miR-212-3p
- hsa-miR-665
- hsa-miR-499b-5p
- hsa-miR-510-3p
- hsa-miR-877-3p
- hsa-miR-372-5p
- hsa-miR-6827-3p
- hsa-miR-16-5p
- hsa-miR-579-3p
- hsa-miR-7703
- hsa-miR-485-5p
- hsa-miR-6758-5p
- hsa-miR-3156-3p
- hsa-miR-508-5p
- hsa-miR-6777-3p
- hsa-miR-586
- hsa-miR-6888-5p
- hsa-miR-4637
- hsa-miR-1255a
- hsa-miR-8485
- hsa-miR-193a-5p
- hsa-miR-8068
- hsa-miR-2276-5p
- hsa-miR-4644
- hsa-miR-498-5p
- hsa-miR-5186
- hsa-miR-340-3p
- hsa-miR-155-3p
- hsa-miR-539-5p
- hsa-miR-4793-5p
- hsa-miR-4436b-5p
- hsa-miR-502-5p
- hsa-miR-4649-3p
- hsa-miR-3187-5p
- hsa-miR-3123
- hsa-miR-3613-3p
- hsa-miR-940
- hsa-miR-371b-5p
- hsa-miR-1255b-5p
- hsa-miR-15a-5p
- hsa-miR-4793-3p
- hsa-miR-4784
- hsa-miR-4478
- hsa-miR-1265
- hsa-miR-6884-5p
- hsa-miR-1285-3p
- hsa-miR-196a-3p
- hsa-miR-3929
- hsa-miR-612
- hsa-miR-4722-5p
- hsa-miR-661
- hsa-miR-616-5p
- hsa-miR-6849-3p
- hsa-miR-4742-3p
- hsa-miR-1236-3p
- hsa-miR-6509-3p
- hsa-miR-212-5p
- hsa-miR-6893-5p
- hsa-miR-4252
- hsa-miR-6720-5p
- hsa-miR-1827
- hsa-miR-373-5p
- hsa-miR-766-3p
- hsa-miR-6892-3p
- hsa-miR-5696
- hsa-miR-185-5p
- hsa-miR-6856-5p
- hsa-miR-33a-3p
- hsa-miR-548al
- hsa-miR-7152-5p
- hsa-miR-635
- hsa-miR-6774-5p
- hsa-miR-642a-5p
- hsa-miR-891b
- hsa-miR-2392
- hsa-miR-668-3p
- hsa-miR-4755-3p
- hsa-miR-483-3p
- hsa-miR-3685
- hsa-miR-191-5p
- hsa-miR-5006-5p
- hsa-miR-6808-5p
- hsa-miR-1266-3p
- hsa-miR-3976

microRNA set: positive regulation of metanephric ureteric bud development (GO:2001076)
